PMC5241319 F3
Homo sapiens, Enrichr library PFOCR Pathways 2023

Study: PMC5241319
Set type: genes read from a pathway figure of a published paper
Resource: https://pfocr.wikipathways.org/

Genes (11):
- C5AR2 (complement C5a receptor 2)
- C3 (complement C3)
- C4B (complement C4B (Chido/Rodgers blood group))
- TG (thyroglobulin)
- C1S2
- C4A (complement C4A (Chido/Rodgers blood group))
- C1S1
- C1S (complement C1s)
- C5AR1 (complement C5a receptor 1)
- TCN1 (transcobalamin 1)
- C5 (complement C5)
